GO term: endoplasmic reticulum tubular network
Species: Xenopus tropicalis
Database: Gene Ontology annotations
Description: A subcompartment of the endoplasmic reticulum consisting of tubules having membranes with high curvature in cross-section.
Identifier: GO:0071782
Synonyms: ER tubular network
Parent terms: is a endoplasmic reticulum subcompartment
Child terms with annotated genes: cortical endoplasmic reticulum (1); endoplasmic reticulum tubular network membrane (3)
Aspect: cellular component
Evidence codes: IBA biological aspect of ancestor; ISS sequence or structural similarity

Genes annotated directly (1):
- retreg3 (reticulophagy regulator family member 3): located in, ISS

Genes annotated directly: is active in, IBA (9):
- zfyve27 (zinc finger FYVE domain containing 27)
- reep2 (receptor accessory protein 2)
- reep3 (receptor accessory protein 3)
- reep1 (receptor accessory protein 1)
- parp16 (poly(ADP-ribose) polymerase family member 16)
- reep4 (receptor accessory protein 4)
- parp6 (poly(ADP-ribose) polymerase family member 6)
- parp8 (poly(ADP-ribose) polymerase family member 8)
- lnpk (lunapark, ER junction formation factor)

Further genes annotated to more specific terms (3):
atl2, stimate, atl3
